Organism: Homo sapiens
Source: Enrichr library Rare Diseases AutoRIF Gene Lists
Set type: genes associated with a disease
Resource: https://amp.pharm.mssm.edu/geneshot/

Genes (111):
- ABL1 (ABL proto-oncogene 1, non-receptor tyrosine kinase)
- ADAM12 (ADAM metallopeptidase domain 12)
- AFP (alpha fetoprotein)
- AMACR (alpha-methylacyl-CoA racemase)
- APC (APC regulator of Wnt signaling pathway)
- APOE (apolipoprotein E)
- APP (amyloid beta precursor protein)
- ARSA (arylsulfatase A)
- ASXL1 (ASXL transcriptional regulator 1)
- ATM (ATM serine/threonine kinase)
- BAD (BCL2 associated agonist of cell death)
- BCL2 (BCL2 apoptosis regulator)
- BCL6 (BCL6 transcription repressor)
- BCR (BCR activator of RhoGEF and GTPase)
- BDNF (brain derived neurotrophic factor)
- BRAF (B-Raf proto-oncogene, serine/threonine kinase)
- CA1 (carbonic anhydrase 1)
- CASP3 (caspase 3)
- CBS (cystathionine beta-synthase)
- CCND1 (cyclin D1)
- CCS (copper chaperone for superoxide dismutase)
- CD19 (CD19 molecule)
- CD2 (CD2 molecule)
- CD22 (CD22 molecule)
- CD33 (CD33 molecule)
- CD34 (CD34 molecule)
- CD38 (CD38 molecule)
- CD4 (CD4 molecule)
- CD5 (CD5 molecule)
- CD68 (CD68 molecule)
- CD7 (CD7 molecule)
- CD79B (CD79b molecule)
- CD99 (CD99 molecule (Xg blood group))
- CDK4 (cyclin dependent kinase 4)
- CDKN2A (cyclin dependent kinase inhibitor 2A)
- CHAT (choline O-acetyltransferase)
- CPM (carboxypeptidase M)
- DNMT3A (DNA methyltransferase 3 alpha)
- DYRK1A (dual specificity tyrosine phosphorylation regulated kinase 1A)
- EFS (embryonal Fyn-associated substrate)
- EGFR (epidermal growth factor receptor)
- ERBB2 (erb-b2 receptor tyrosine kinase 2)
- ERG (ETS transcription factor ERG)
- ETS2 (ETS proto-oncogene 2, transcription factor)
- ETV6 (ETS variant transcription factor 6)
- FAS (Fas cell surface death receptor)
- FLT3 (fms related receptor tyrosine kinase 3)
- FMR1 (fragile X messenger ribonucleoprotein 1)
- FOXP1 (forkhead box P1)
- GATA1 (GATA binding protein 1)
- HP (haptoglobin)
- IGF1R (insulin like growth factor 1 receptor)
- INS (insulin)
- JAK2 (Janus kinase 2)
- KCNJ6 (potassium inwardly rectifying channel subfamily J member 6)
- KIT (KIT proto-oncogene, receptor tyrosine kinase)
- KRAS (KRas proto-oncogene, GTPase)
- KY (kyphoscoliosis peptidase)
- MALT1 (MALT1 paracaspase)
- MECP2 (methyl-CpG binding protein 2)
- MKI67 (marker of proliferation Ki-67)
- MOS (MOS proto-oncogene, serine/threonine kinase)
- MTHFR (methylenetetrahydrofolate reductase)
- MTOR (mechanistic target of rapamycin kinase)
- MTRR (5-methyltetrahydrofolate-homocysteine methyltransferase reductase)
- MYC (MYC proto-oncogene, bHLH transcription factor)
- MYCN (MYCN proto-oncogene, bHLH transcription factor)
- MYD88 (MYD88 innate immune signal transduction adaptor)
- MYH11 (myosin heavy chain 11)
- NF1 (neurofibromin 1)
- NODAL (nodal growth differentiation factor)
- NOTCH1 (notch receptor 1)
- NPM1 (nucleophosmin 1)
- NRAS (NRAS proto-oncogene, GTPase)
- OSCAR (osteoclast associated Ig-like receptor)
- PGD (phosphogluconate dehydrogenase)
- PGF (placental growth factor)
- PML (PML nuclear body scaffold)
- PMP22 (peripheral myelin protein 22)
- POLE (DNA polymerase epsilon, catalytic subunit)
- PRCC (proline rich mitotic checkpoint control factor)
- PTEN (phosphatase and tensin homolog)
- PTER (phosphotriesterase related)
- PTPN11 (protein tyrosine phosphatase non-receptor type 11)
- RARA (retinoic acid receptor alpha)
- RARS1 (arginyl-tRNA synthetase 1)
- RB1 (RB transcriptional corepressor 1)
- RCAN1 (regulator of calcineurin 1)
- REN (renin)
- RET (ret proto-oncogene)
- RHO (rhodopsin)
- RUNX1 (RUNX family transcription factor 1)
- S100B (S100 calcium binding protein B)
- SACS (sacsin molecular chaperone)
- SCD (stearoyl-CoA desaturase)
- SCT (secretin)
- SF3B1 (splicing factor 3b subunit 1)
- SHH (sonic hedgehog signaling molecule)
- SNRPN (small nuclear ribonucleoprotein polypeptide N)
- SOD1 (superoxide dismutase 1)
- SRSF2 (serine and arginine rich splicing factor 2)
- SRY (sex determining region Y)
- TEF (TEF transcription factor, PAR bZIP family member)
- TERT (telomerase reverse transcriptase)
- TET2 (tet methylcytosine dioxygenase 2)
- TG (thyroglobulin)
- TNF (tumor necrosis factor)
- TP53 (tumor protein p53)
- UBC (ubiquitin C)
- WT1 (WT1 transcription factor)
- ZAP70 (zeta chain of T cell receptor associated protein kinase 70)

Gene set: Chromosomal triplication
